# lymphangioma

Organism: Homo sapiens
Source: Alliance of Genome Resources disease annotations
Evidence codes: IEP expression pattern

A benign vascular tumor that is composed of dilated lymphatic channels.

Associated genes (2):
- KDR (kinase insert domain receptor): marker, IEP PMID:17584927
- FLT4 (fms related receptor tyrosine kinase 4): marker, IEP PMID:17584927

Further genes annotated to more specific terms (7):
AXIN2, CCND1, CCND2, CHKA, RAC1, RBP4, TET2

Identifier: DOID:1475
Synonyms: benign lymphangioma; Cavernous Lymphangioma; cavernous lymphangiomas; congenital lymphangioma; Lymphangioendothelioma; Lymphangioendotheliomas
Parent terms: is a benign vascular tumor; is a Lymphatic Vessel Tumors
Child terms with annotated genes: colonic benign neoplasm (7)
